Organism: Mus musculus
Source: miEAA, miRBase Cluster precursor

microRNAs (19):
mmu-mir-471, mmu-mir-743b, mmu-mir-465a, mmu-mir-465c-2, mmu-mir-465b-1, mmu-mir-465c-1, mmu-mir-878, mmu-mir-465d, mmu-mir-871, mmu-mir-743a, mmu-mir-883b, mmu-mir-883a, mmu-mir-470, mmu-mir-742, mmu-mir-465b-2, mmu-mir-463, mmu-mir-880, mmu-mir-881, mmu-mir-741

microRNA set: chrX 66776757 66839125
